retinal dystrophy
Homo sapiens, Harmonizome dataset HPO Gene-Disease Associations

Link: http://compbio.charite.de/hpoweb/showterm?id=HP:0000556
Set type: phenotype
Association: gene-phenotype associations by mapping disease genes to disease phenotypes
Measurement: association by data aggregation

Genes (56):
ABCA4 ACO2 ADAM9 AHI1 ALMS1 ARL6 BBS1 BBS10 BBS12 BBS2 BBS4 BBS5 BBS7 BBS9 BMP4 CEP290 CNNM4 CRX CRYAB EXOSC3 GRN GUCY2D IFT122 IFT27 INPP5E
LAMA1 LRAT LRP2 LZTFL1 MKKS MKS1 OTX2 PCYT1A PEX10 PEX12 PEX16 PEX2 PEX26 PEX6 PGK1 PNPLA6 POMT1 PROM1 PRPH2 RAX2 RBP4 RDH12 RLBP1 RPGR SEMA4A
SLC19A2 TMEM138 TMEM216 TRIM32 TTC8 WDPCP
